Organism: Bos taurus
Source: Gene Ontology annotations
Aspect: cellular component
Evidence codes: IBA biological aspect of ancestor

Genes annotated directly (2):
- ORC3 (origin recognition complex subunit 3): part of, IBA
- WDR18 (WD repeat domain 18): part of, IBA

GO term: nuclear pre-replicative complex
A protein-DNA complex assembled at eukaryotic DNA replication origins during late mitosis and G1, allowing the origin to become competent, or 'licensed', for replication. The complex normally includes the origin recognition complex (ORC), Cdc6, Cdt1 and the MiniChromosome Maintenance (Mcm2-7) proteins.
Identifier: GO:0005656
Synonyms: eukaryotic pre-replicative complex
Parent terms: is a pre-replicative complex; is a nuclear protein-containing complex; part of nucleoplasm
